Organism: Bos taurus
Source: Gene Ontology annotations
Aspect: molecular function
Evidence codes: IEA electronic annotation

Genes annotated directly (1):
- ATG10 (autophagy related 10): enables, IEA

GO term: Atg12 conjugating enzyme activity
Isoenergetic transfer of Atg12 from one protein to another via the reaction X-Atg12 + Y = Y-Atg12 + X, where both the X-Atg12 and Y-Atg12 linkages are thioester bonds between the C-terminal amino acid of Atg12 and a sulfhydryl side group of a cysteine residue.
Identifier: GO:0061651
Parent terms: is a Atg12 transferase activity; is a ubiquitin-like protein conjugating enzyme activity
